Leber congenital amaurosis 12
Mus musculus, Rat Genome Database disease ontology annotations

A Leber congenital amaurosis that has material basis in mutation in the RD3 gene on chromosome 1q32.

Identifier: DOID:0110080
Synonyms: LCA12; RD3-RELATED CONDITION; Rod-cone dysplasia 2
Parent terms: is a autosomal recessive disease; is a Leber congenital amaurosis
Evidence codes: IAGP association of genotype and phenotype; IMP mutant phenotype; ISO sequence orthology

Genes annotated directly (1):
- Rd3 (retinal degeneration 3): IAGP from MouseDO; ISO from CTD; ISO from OMIM; 1 more | treatment, IMP PMID:23740938
